# HOXB1 (homeobox B1)

Organism: Homo sapiens
Source: ChEA3 tissue library, fibroblast
Content: genes co-expressed with the factor in samples of this tissue

Co-expressed genes (300):
OLIG3, GALP, SP5, CBLN1, CLEC10A, PRDM14, NKX1-2, RPRM, TUBB2B, RP11-958J22.2, VAT1L, AXIN2, RP11-92C4.4, TUBB2A, ZIC3, RP3-406A7.1, SPSB4, SALL3, CYP26C1, TNFRSF8, NKAIN4, ZFP57, EEF1A1P27, RP11-329A14.2, PRTG,
PPP1R1A, RP11-395B20.2, SPATA31A5, FGFR3, WNT10B, AC104076.2, RP11-1036E20.7, GLT1D1, CNTNAP2, PLAAT5, DRAXIN, GS1-590J6.2, RP11-166J22.1, VRTN, WNT8A, RP11-543E8.2, SEMA6A, GJA1, ALPL, HAS3, RP11-347C18.1, MYCN, PODXL, RP11-392C20.1, STOX1,
NPM1P43, IRX2, RAD23BP2, COBL, RP11-759L5.2, NLRP2, RP11-549B18.3, NKD1, CACHD1, HOXA1, RNF43, SPTBN2, SLC16A9, RP11-109P14.8, RPSAP25, COL18A1, THAP12P4, FGF3, NANOGP2, NMU, GBX2, FOXI3, CFC1B, SERPINH1P1, PPP1R3B,
RP11-30M20.1, AP000593.5, ZNF423, GRB14, CTSV, ADAMTS19, FAM74A3, COL9A3, TRIM24, RPLP0P11, RP11-429H5.1, RCOR2, TBX22, ARHGEF16, RP1-146I3.1, DPYSL3, NASP, RANP3, CRABP1, CDC42BPG, TENT5B, RP11-28P17.3, FGFR2, NODAL, RGMA,
CLDN6, LRRN1, CBX2, RBM38, VASH2, COL26A1, TSPAN18, RP11-572M11.2, TMEM88, ADGRL2, TBL1Y, VANGL2, NHSL3, BCL9, GLDC, ARID3B, SALL4, SYT6, LHFPL4, CFAP95, NMRK2, GALNT8, CTD-2061E19.1, IGDCC3, RCC2,
LRRTM1, AIF1L, LRATD2, TMEM132C, UNC93A, LIN28A, TEAD2, BEND3, RNF44, BMI1P1, CECR2, TUNAR, RPSAP23, GPC4, CUX2, FGF19, CLEC4D, IGF2BP1, ZFP42, ISYNA1, LSR, ZIC2, MARCKSL1, KIF26A, PLCH1,
UNG, RPS23P7, AC114755.4, SMARCD1, MEX3A, FRAT2, RP4-803A2.1, GPRC5B, IGLON5, PLEKHG4B, RAB15, FBN3, NTS, TTLL4, PEG3, MYL7, FGF4, RP11-389O22.4, PATZ1, DSC2, ADD2, IL17RD, AC005229.5, PRODH, HNRNPM,
C13orf42, RPS15AP25, YBX2, VDAC2P2, CELSR2, GRIK5, PIM1, CHD7, LINGO1, SMO, GDF3, B4GALNT3, HNRNPA1, PRKCQ, FABP5, DACT1, MBTD1, RP11-204K16.1, RP11-277E18.2, RESF1, HIC2, ILF3, DBNDD1, CAMKV, GALNT17,
SPATA31A3, AFDN, N4BP3, JARID2, ACTA1, F11R, GPR19, AUTS2, CNMD, PTPN6, ASS1P6, MAGEB17, RP11-536C10.11, SOX21, GARIN1B, APELA, SOX2, MACROH2A2, TMSB4Y, JPT2, CARD11, TRIM71, PWP2, HNRNPA3P15, ACTR3P3,
REC8, HPGD, PDE7A, EPHA7, SLC25A13, OTX2, ARHGAP45, GAD1, ANP32A, GDPD2, PDZD4, SP8, SALL1, SYNGAP1, INPP5F, FNBP1L, AC007325.2, RP11-60C6.8, SOX15, ZSCAN10, NPM1P52, ZNF48, FAM131B, CDX4, PROM1,
EPOP, TCF3, CTNNA3, LA16C-60G3.7, CNTFR, KRT16P2, NECTIN1, CD24, TRIM28, HMGB3, AC018641.7, VDAC1P10, PAICS, EIF4A1P6, KLHL23, ERBB2, EIF1P4, KLHL4, CCDC88C, DNAJB5, SINHCAF, WSCD1, SMARCC1, MSANTD3-TMEFF1, TJP3,
PRR36, NBEAL2, SOX13, ORC1, CST1, KRT16P1, RP11-83M16.4, IGSF3, NKAIN1, PAK1, STOX2, LIN28B, RPL29P24, TTC29, CYMP, SLC25A29, IQGAP2, ODC1, LAMA5, ARVCF, GABRB3, CGNL1, KNDC1, MTND4P24, ILDR2
